# gls

Organism: Homo sapiens
Source: Harmonizome dataset GeneRIF Biological Term Annotations
Set type: biological term
Association: gene-biological term associations from literature-supported statements describing functions of genes
Measurement: association by literature curation

glutaminase. This gene encodes the K-type mitochondrial glutaminase. The encoded protein is an phosphate-activated amidohydrolase that catalyzes the hydrolysis of glutamine to glutamate and ammonia. This protein is primarily expressed in the brain and kidney plays an essential role in generating energy for metabolism, synthesizing the brain neurotransmitter glutamate and maintaining acid-base balance in the kidney. Alternate splicing results in multiple transcript variants. [provided by RefSeq, Jan 2012] (NCBI Entrez Gene Database, 2744)

Genes (3):
- GLS (glutaminase)
- GLS2 (glutaminase 2)
- TYMP (thymidine phosphorylase)
